# ZNF211 (zinc finger protein 211)

Organism: Homo sapiens
Source: ChEA3 tissue library, lung
Content: genes co-expressed with the factor in samples of this tissue

Co-expressed genes (300):
RRN3P2, P2RY8, GNG2, CTD-2062A1.2, ARHGEF3, PIK3IP1, LPXN, RP4-583P15.14, FYN, RASSF1, RASAL3, RP11-311P8.2, TRBV23-1, ZNF879, SH2D1A, IL16, SELPLG, SASH3, CD96, RASSF5, PYHIN1, ARHGAP25, STAT4, GPBP1, TRAT1,
RAC2, CDC42SE2, DEF6, IGFLR1, AC025750.7, LCK, AOAH, TRBV6-3, RASGRP1, ELMO2, RP5-988G15.1, AC074117.13, TRBC1, CD247, RORA, OXNAD1, PRKCH, ITGB7, ETF1P1, SKAP1, SERGEF, CD48, CBLB, AC007390.4, TRAJ34,
KBTBD2, CTC-661I16.2, HIGD1AP1, ZBTB1, P2RY10, IL2RG, RP13-24G8.2, PSTPIP1, RHOH, ZNF222, AC096649.1, INPP5D, DENND1C, CDC14A, ITGAL, NDUFB1P1, AC074338.5, RP11-75L1.2, RP13-210D15.1, GIMAP7, RP11-572M11.2, AC073052.1, SH2D2A, CAMK4, SNX20,
RP13-824C8.2, TERF2IP, TOMM20P2, ZMYM5, ARHGAP9, IL2RB, SARAF, PTPRC, RP11-478C6.2, NFATC2, TOX, CYTIP, AGAP2, GPR18, GIMAP4, MYL12BP2, MAT2B, CTC-512J12.7, ZAP70, PPP1R2, RGS14, TREX1, IL21R, LIME1, BTG1,
RPS2P39, PRKCQ, NKG7, RP11-592P9.3, HAUS6P1, TRBV6-8, ZNF699, TRGV5, TAP1, TRAV13-1, SP140, TBX21, TMEM131L, GPR171, SLA, PRF1, BTN3A1, USPL1, TBC1D10C, ZNF831, PCIF1, PTGER4, FASLG, ITGA4, IFITM1,
PTGDR, APOBEC3G, PIM1, TRBC2, EOMES, CTSW, IKZF1, PLEKHF1, CXCR6, PVRIG, RP11-23J18.1, TRAJ10, IL10RA, HMGN4, DUSP2, MED27, TRBJ2-2, TRAF3IP3, MATK, TRAC, KLRB1, FCMR, HERPUD2, CD2, CD3E,
KLHL28, TRBV6-2, SEPTIN1, RP11-848D3.4, CD69, SYTL3, LCP1, ZNF410, CORO1A, KLRK1, SAMD3, RNF166, ORMDL1, SPAG11B, RPA2, STK4, TBCC, PPP2R5C, TRAJ47, PTP4A1P2, FGD3, PTPN22, PTPRCAP, CYFIP2, CD5,
GIMAP1, TSC22D3, PARP8, CLK1, DENND2D, SPSB3, ICAM3, KLRA1P, AC004987.9, RP11-62H7.2, CD53, ARHGDIB, EVI2A, MAP4K1, LSP1, IST1, CBX3P4, APBB1IP, ANTXRLP1, CXCR4, ACAP1, GZMH, MORC3, STK17B, ZNF671,
GPR174, TSEN54, PPP3CC, SESN1, SNAI3, TGIF2, S1PR4, GAB3, AP4B1, CTD-2184D3.1, KLF12, THEMIS, CEP85L, ZNF136, SCML4, PTPN7, FCRL3, RP11-340I6.6, GIMAP5, MIMS3P, CCL4, CD8A, TRAV16, GIMAP1-GIMAP5, JAK1,
ITK, LEPROTL1, KMT2E, ARHGAP45, UBE2D3, CST7, GZMM, KLRG1, TNFSF8, C3orf38, TAF7, RETREG3, IL27RA, CD200R1, ARAP2, MSL3, STK10, BCL11B, RPSAP45, RPS26P43, PNRC2, AC016629.7, LEF1, AL078584.1, CLEC2D,
TANK, ANKRD49, AC019097.7, SLAMF7, STN1, RBL2, ADORA2A, PJA1, C21orf91, ITM2A, JAK3, KLRC4-KLRK1, AC013264.1, CCSER2, GPR65, ZNF14, ADGRE5, ZNF266, CIDEB, RP11-495P10.10, SLC71A1, CYB561D2, SLAMF1, CTC-432M15.3, RP11-1094M14.8,
RP4-742C19.12, PTPN4, ADGRG5, SMIM18, LIMD2, HCST, UPK3BP1, TNFRSF1B, RP11-61L23.2, HLA-B, EMB, CD6, FNBP1, HBP1, MCUB, CD8B, UBE2L6, CD244, SIT1, BTG1P1, CXCR3, ABCB1, TRAJ32, SNRK, METTL14
